Organism: Homo sapiens
Source: miEAA, miRTarBase mature

microRNAs (16):
hsa-miR-1304-3p, hsa-miR-4772-3p, hsa-miR-199a-5p, hsa-miR-5693, hsa-miR-1306-5p, hsa-miR-6736-3p, hsa-miR-6765-5p, hsa-miR-199b-5p, hsa-miR-3197, hsa-miR-1304-5p, hsa-miR-6890-3p, hsa-miR-1825, hsa-miR-891a-3p, hsa-miR-3925-3p, hsa-miR-216a-5p, hsa-miR-6787-3p

microRNA set: A2ML1
